gamete generation (GO:0007276)
Drosophila melanogaster, FlyEnrichr library GO Biological Process GeneRIF

Set type: genes linked to the term through PubMed papers that mention both

Genes (10):
armi, cnn, dunk, Ebp, fs(1)Yb, grk, kug, osk, sqh, vas
